PRKCH
Homo sapiens, Harmonizome dataset KEA Substrates of Kinases

protein kinase C, eta. Protein kinase C (PKC) is a family of serine- and threonine-specific protein kinases that can be activated by calcium and the second messenger diacylglycerol. PKC family members phosphorylate a wide variety of protein targets and are known to be involved in diverse cellular signaling pathways. PKC family members also serve as major receptors for phorbol esters, a class of tumor promoters. Each member of the PKC family has a specific expression profile and is believed to play a distinct role in cells. The protein encoded by this gene is one of the PKC family members. It is a calcium-independent and phospholipids-dependent protein kinase. It is predominantly expressed in epithelial tissues and has been shown to reside specifically in the cell nucleus. This protein kinase can regulate keratinocyte differentiation by activating the MAP kinase MAPK13 (p38delta)-activated protein kinase cascade that targets CCAAT/enhancer-binding protein alpha (CEBPA). It is also found to mediate the transcription activation of the transglutaminase 1 (TGM1) gene. [provided by RefSeq, Jul 2008] (NCBI Entrez Gene Database, 5583)

Link: http://www.ncbi.nlm.nih.gov/gene/5583
Set type: kinase
Association: substrate-kinase associations from low-throughput or high-throughput phosphoproteomics data
Measurement: association by data aggregation

Genes (14):
AICDA, GSK3A, GSK3B, GSTP1, ITGB2, NUMB, PARD6A, PKD1, PKD2, PRKCH, PRKD1, PRKD2, PTPN11, SYP
